Organism: Rattus norvegicus
Source: Alliance of Genome Resources disease annotations
Evidence codes: IEA electronic annotation

Associated genes (1):
- Ltf (lactotransferrin): marker via orthology, IEA based on LTF (Hsa)

Disease: prostate calculus
Identifier: DOID:13689
Synonyms: calculus of prostate; prostatic lithiasis; prostatic stone; stone of prostate
Parent terms: is a prostate disease; is a lower urinary tract calculus
